Organism: Homo sapiens
Source: Rat Genome Database disease ontology annotations
Evidence codes: IAGP association of genotype and phenotype

Genes annotated directly (1):
- ERLIN2 (ER lipid raft associated 2): IAGP from ClinVar; IAGP from OMIM; IAGP from ClinVar PMID:25741868; 1 more

Disease: hereditary spastic paraplegia 18A
A hereditary spastic paraplegia 18 that has material basis in heterozygous mutation in the ERLIN2 gene on chromosome 8p11.
Identifier: DOID:0070640
Synonyms: autosomal dominant spastic paraplegia 18; autosomal dominant spastic paraplegia 18A; spastic paraplegia 18A; SPG18A
Parent terms: is a autosomal dominant disease; is a hereditary spastic paraplegia 18
